PBMC-L3-CD16+ Monocyte
Homo sapiens, Enrichr library Azimuth 2023

Set type: marker genes of a cell type
Resource: https://azimuth.hubmapconsortium.org/

Genes (9):
COTL1 FCER1G CDKN1C MS4A7 FCGR3A TCF7L2 NAP1L1 AIF1 YBX1
